# negative regulation of amyloid precursor protein catabolic process

Organism: Macaca mulatta
Source: Gene Ontology annotations
Aspect: biological process
Evidence codes: IEA electronic annotation

Any process that stops, prevents or reduces the frequency, rate or extent of amyloid precursor protein catabolic process.

Genes annotated directly (3):
- PRNP (prion protein): involved in, IEA
- ROCK1 (Rho associated coiled-coil containing protein kinase 1): involved in, IEA
- SORL1 (sortilin related receptor 1): involved in, IEA

Further genes annotated to more specific terms (13):
- APOE (apolipoprotein E)
- RTN2 (reticulon 2)
- GGA3 (golgi associated, gamma adaptin ear containing, ARF binding protein 3)
- RTN3 (reticulon 3)
- RTN1 (reticulon 1)
- CHRNA7 (cholinergic receptor nicotinic alpha 7 subunit)
- CLU (clusterin)
- RTN4 (reticulon 4)
- BIN1 (bridging integrator 1)
- GDPD5 (glycerophosphodiester phosphodiesterase domain containing 5)
- IGF1 (insulin like growth factor 1)
- ADAM10 (ADAM metallopeptidase domain 10)
- PIN1 (peptidylprolyl cis/trans isomerase, NIMA-interacting 1)

Identifier: GO:1902992
Synonyms: down regulation of amyloid precursor protein breakdown; down regulation of amyloid precursor protein catabolic process; down regulation of amyloid precursor protein catabolism; down regulation of amyloid precursor protein degradation; down regulation of APP catabolic process; down regulation of APP catabolism
Parent terms: is a negative regulation of protein metabolic process; is a regulation of amyloid precursor protein catabolic process
Regulates: negatively regulates amyloid precursor protein catabolic process
Child terms with annotated genes: negative regulation of amyloid-beta formation (16)
